LINC01349
Homo sapiens, Enrichr library lncHUB lncRNA Co-Expression

Set type: genes whose expression correlates most with the named gene across public RNA-seq samples
Resource: https://amp.pharm.mssm.edu/lnchub/

Genes (100):
- ABHD6 (abhydrolase domain containing 6, acylglycerol lipase)
- ACAD11 (acyl-CoA dehydrogenase family member 11)
- ACO2 (aconitase 2)
- ADCYAP1R1 (ADCYAP receptor type I)
- ADORA3 (adenosine A3 receptor)
- AGXT2 (alanine--glyoxylate aminotransferase 2)
- AHCYL1 (adenosylhomocysteinase like 1)
- ANK2 (ankyrin 2)
- ARHGAP24 (Rho GTPase activating protein 24)
- ASPA (aspartoacylase)
- BBOX1 (gamma-butyrobetaine hydroxylase 1)
- BKGD (beta-keto-L-gulonate decarboxylase)
- CDIP1 (cell death inducing p53 target 1)
- CDK18 (cyclin dependent kinase 18)
- CLIC4 (CLIC family member 4)
- CLTRN (collectrin, amino acid transport regulator)
- CNN3 (calponin 3)
- CRYAB (crystallin alpha B)
- CRYL1 (crystallin lambda 1)
- CRYZ (crystallin zeta)
- CTNND2 (catenin delta 2)
- CUBN (cubilin)
- DAAM2 (dishevelled associated activator of morphogenesis 2)
- DAB2 (DAB adaptor protein 2)
- DCLK2 (doublecortin like kinase 2)
- DENND5A (DENN domain containing 5A)
- DNAAF19 (dynein axonemal assembly factor 19)
- DPF3 (double PHD fingers 3)
- DPYSL2 (dihydropyrimidinase like 2)
- DTNA (dystrobrevin alpha)
- ENPEP (glutamyl aminopeptidase)
- FAM187A (family with sequence similarity 187 member A)
- FBXL5 (F-box and leucine rich repeat protein 5)
- FGF1 (fibroblast growth factor 1)
- FXYD6-FXYD2 (FXYD6-FXYD2 readthrough)
- GAL3ST1 (galactose-3-O-sulfotransferase 1)
- GALNT15 (polypeptide N-acetylgalactosaminyltransferase 15)
- GFAP (glial fibrillary acidic protein)
- GPM6B (glycoprotein M6B)
- GPRC5B (G protein-coupled receptor class C group 5 member B)
- HEPACAM (hepatic and glial cell adhesion molecule)
- HIPK2 (homeodomain interacting protein kinase 2)
- IQCJ-SCHIP1 (IQCJ-SCHIP1 readthrough)
- JAM2 (junctional adhesion molecule 2)
- KBTBD11 (kelch repeat and BTB domain containing 11)
- KCNN3 (potassium calcium-activated channel subfamily N member 3)
- KIAA1191 (KIAA1191)
- KIF1B (kinesin family member 1B)
- LIX1 (limb and CNS expressed 1)
- MAPRE2 (microtubule associated protein RP/EB family member 2)
- MEGF8 (multiple EGF like domains 8)
- MLC1 (modulator of VRAC current 1)
- MSRA (methionine sulfoxide reductase A)
- MTMR10 (myotubularin related protein 10)
- NAT8 (N-acetyltransferase 8 (putative))
- NKAIN4 (sodium/potassium transporting ATPase interacting 4)
- NLGN1 (neuroligin 1)
- NPHP3-ACAD11 (NPHP3-ACAD11 readthrough (NMD candidate))
- P2RY12 (purinergic receptor P2Y12)
- PEA15 (proliferation and apoptosis adaptor protein 15)
- PINK1 (PTEN induced kinase 1)
- PMP2 (peripheral myelin protein 2)
- PNPLA8 (patatin like domain 8, phospholipase A2)
- POU3F3 (POU class 3 homeobox 3)
- PPP2CB (protein phosphatase 2 catalytic subunit beta)
- PREPL (prolyl endopeptidase like)
- PRKN (parkin RBR E3 ubiquitin protein ligase)
- QKI (QKI, KH domain containing RNA binding)
- RAB11FIP3 (RAB11 family interacting protein 3)
- RAB41 (RAB41, member RAS oncogene family)
- RASSF4 (Ras association domain family member 4)
- RBP5 (retinol binding protein 5)
- RCBTB2 (RCC1 and BTB domain containing protein 2)
- RDX (radixin)
- RFX4 (regulatory factor X4)
- RGL1 (ral guanine nucleotide dissociation stimulator like 1)
- RNF180 (ring finger protein 180)
- RRAGD (Ras related GTP binding D)
- S1PR1 (sphingosine-1-phosphate receptor 1)
- SALL1 (spalt like transcription factor 1)
- SCHIP1 (schwannomin interacting protein 1)
- SEMA5B (semaphorin 5B)
- SIGLEC8 (sialic acid binding Ig like lectin 8)
- SLC16A12 (solute carrier family 16 member 12)
- SLC16A4 (solute carrier family 16 member 4)
- SLC17A3 (solute carrier family 17 member 3)
- SLC22A2 (solute carrier family 22 member 2)
- SLC25A53 (solute carrier family 25 member 53)
- SLC28A1 (solute carrier family 28 member 1)
- SLC2A5 (solute carrier family 2 member 5)
- SLC3A1 (solute carrier family 3 member 1)
- SLC5A12 (solute carrier family 5 member 12)
- SLC6A13 (solute carrier family 6 member 13)
- SNN (stannin)
- SNX29 (sorting nexin 29)
- SPIRE1 (spire type actin nucleation factor 1)
- TCN2 (transcobalamin 2)
- TINAG (tubulointerstitial nephritis antigen)
- VCAM1 (vascular cell adhesion molecule 1)
- ZHX3 (zinc fingers and homeoboxes 3)
